GO term: negative regulation of vascular associated smooth muscle cell differentiation
Species: Rattus norvegicus
Database: Gene Ontology annotations
Description: Any process that stops, prevents or reduces the frequency, rate or extent of vascular smooth muscle cell differentiation.
Identifier: GO:1905064
Synonyms: down regulation of vascular associated smooth muscle cell differentiation; down regulation of vascular smooth muscle cell differentiation; down regulation of VSMC differentiation; down-regulation of vascular associated smooth muscle cell differentiation; down-regulation of vascular smooth muscle cell differentiation; down-regulation of VSMC differentiation
Parent terms: is a negative regulation of smooth muscle cell differentiation; is a regulation of vascular associated smooth muscle cell differentiation
Regulates: negatively regulates vascular associated smooth muscle cell differentiation
Child terms with annotated genes: negative regulation of aortic smooth muscle cell differentiation (1); negative regulation of cardiac vascular smooth muscle cell differentiation (1)
Aspect: biological process
Evidence codes: IEA electronic annotation; IMP mutant phenotype; ISO sequence orthology

Genes annotated directly (2):
- Fgf9 (fibroblast growth factor 9): involved in, IMP (part of negative regulation of phenotypic switching) PMID:28259995
- Nfatc2 (nuclear factor of activated T-cells 2): involved in, IEA; ISO

Genes annotated directly: involved in, ISO (9):
Dnmt1 Nfatc3 Mir15b Nfatc1 Mir100 Pdgfb Mir26a1 Pdcd4 Mir221

Further genes annotated to more specific terms (2):
Hey2, Mir21
